# lanosterol synthase activity

Organism: Arabidopsis thaliana
Source: Gene Ontology annotations
Aspect: molecular function
Evidence codes: IDA direct assay; IEA electronic annotation

Catalysis of the reaction: (S)-2,3-epoxysqualene = lanosterol. This is a cyclization reaction that forms the sterol nucleus.

Genes annotated directly (1):
- LAS1 (lanosterol synthase 1): enables, IDA PMID:16445886; IEA

Identifier: GO:0000250
Synonyms: 2,3-epoxysqualene-lanosterol cyclase activity; OSC; oxidosqualene-lanosterol cyclase activity; oxidosqualene:lanosterol cyclase activity
Parent terms: is a oxidosqualene cyclase activity
